TOR signaling
Candidozyma auris, Gene Ontology annotations

The series of molecular signals mediated by TOR (Target of rapamycin) proteins, members of the phosphoinositide (PI) 3-kinase related kinase (PIKK) family that act as serine/threonine kinases in response to nutrient availability or growth factors.

Identifier: GO:0031929
Synonyms: target of rapamycin signaling pathway; target of rapamycin signalling pathway; TOR signal transduction; TOR signaling pathway; TOR signalling pathway
Parent terms: is a intracellular signal transduction
Child terms with annotated genes: TORC1 signaling (4); TORC2 signaling (2)
Aspect: biological process
Evidence codes: IEA electronic annotation

Genes annotated directly: acts upstream of or within, IEA (4):
B9J08_000726, B9J08_002083, B9J08_003700, CJI97_003775

Further genes annotated to more specific terms (5):
- B9J08_000235
- B9J08_000432
- B9J08_000729
- B9J08_001138
- B9J08_003922
